Organism: Homo sapiens
Source: Harmonizome dataset Sanger Dependency Map Cancer Cell Line Proteomics
Set type: cell line
Association: gene-cell line associations by differential expression of genes across cell lines
Measurement: protein expression by mass spectrometry

Higher abundance (99):
ACTN4, AGL, AKAP9, AKT1S1, ANKH, AP2A1, ARF4, ARHGAP35, ARHGEF34P, ARL1, ASPM, ATF4, ATG16L1, BABAM1, C11orf68, CA2, CAPZA2, CAPZB, CLIC4, COL10A1, COL6A1, COL7A1, COPB2, CORO1C, CUL4B,
DAB2, DYNC1H1, EEF1A2, EFCAB5, EHD2, ERCC3, FERMT2, FGB, FHL2, FHL3, FKBP14, FKBP7, FN1, GLT8D1, GMNN, GOPC, HELLS, HPCAL1, HSPBP1, HSPG2, IGDCC4, IGFBP7, IRAK4, ITGA5, KANK2,
KMT2D, KRT77, LIMS1, LRRC41, MAPK15, MED17, MIOS, MRPS6, MYH9, MYL6, NAPA, NLRP2, NSF, NT5E, OXR1, PALLD, PCNT, PDLIM7, PICALM, PPP1CA, PPP1R12A, PPP2R5C, PRMT1, PURB, RAB28P1,
RIN1, S100A13, SBDS, SEC13, SEC23A, SEC24D, SERPINA10, SLC7A3, SNRNP27, TAGLN, TBC1D17, TGFB1I1, TRC-GCA13-1, TRIOBP, TRIP6, TSLIG3A, TYMP, UBE2H, UGDH, VASN, YKT6, ZKSCAN2, ZW10, ZYX

Lower abundance (98):
- AAMP (angio associated migratory cell protein)
- ABCB10 (ATP binding cassette subfamily B member 10)
- ACSF2 (acyl-CoA synthetase family member 2)
- ADAM10 (ADAM metallopeptidase domain 10)
- ADAM1A (ADAM metallopeptidase domain 1A (pseudogene))
- ADD2 (adducin 2)
- AGO2 (argonaute RISC catalytic component 2)
- ALDH5A1 (aldehyde dehydrogenase 5 family member A1)
- ANKS6 (ankyrin repeat and sterile alpha motif domain containing 6)
- AP1M2 (adaptor related protein complex 1 subunit mu 2)
- ARID2 (AT-rich interaction domain 2)
- C1orf52 (chromosome 1 open reading frame 52)
- C8orf88 (chromosome 8 open reading frame 88)
- CCDC137 (coiled-coil domain containing 137)
- CCDC59 (coiled-coil domain containing 59)
- CEBPZ (CCAAT enhancer binding protein zeta)
- CHERP (calcium homeostasis endoplasmic reticulum protein)
- CHID1 (chitinase domain containing 1)
- CKAP2L (cytoskeleton associated protein 2L)
- CTBP2 (C-terminal binding protein 2)
- CTH (cystathionine gamma-lyase)
- CXorf38 (chromosome X open reading frame 38)
- DHRS7B (dehydrogenase/reductase 7B)
- DNAJC1 (DnaJ heat shock protein family (Hsp40) member C1)
- DOCK10 (dedicator of cytokinesis 10)
- DSG2 (desmoglein 2)
- ELF1 (E74 like ETS transcription factor 1)
- EOGT (EGF domain specific O-linked N-acetylglucosamine transferase)
- EPB41L1 (erythrocyte membrane protein band 4.1 like 1)
- ERCC6L (ERCC excision repair 6 like DNA helicase)
- ESF1 (ESF1 nucleolar pre-rRNA processing protein)
- EXOC7 (exocyst complex component 7)
- FAM89A (family with sequence similarity 89 member A)
- FASTKD5 (FASTK mitochondrial RNA regulator 5)
- FRA1D (fragile site, aphidicolin type, common, fra(1)(p22))
- GRN (granulin precursor)
- GTF3C1 (general transcription factor IIIC subunit 1)
- HAUS3 (HAUS augmin like complex subunit 3)
- HNRNPF (heterogeneous nuclear ribonucleoprotein F)
- HSPD1 (heat shock protein family D (Hsp60) member 1)
- HSPE1 (heat shock protein family E (Hsp10) member 1)
- ICAM5 (intercellular adhesion molecule 5)
- INSM1 (INSM transcriptional repressor 1)
- INTS10 (integrator complex subunit 10)
- IQSEC1 (IQ motif and Sec7 domain ArfGEF 1)
- KIF15 (kinesin family member 15)
- KIFBP (kinesin family binding protein)
- L1CAM (L1 cell adhesion molecule)
- LACTB2 (lactamase beta 2)
- LAMTOR2 (late endosomal/lysosomal adaptor, MAPK and MTOR activator 2)
- LCLAT1 (lysocardiolipin acyltransferase 1)
- LOC105371242
- LSAMP (limbic system associated membrane protein)
- MED4 (mediator complex subunit 4)
- MGAT5 (alpha-1,6-mannosylglycoprotein 6-beta-N-acetylglucosaminyltransferase)
- MRPS10 (mitochondrial ribosomal protein S10)
- MSL3B (MSL complex subunit 3B)
- NDUFAF7 (NADH:ubiquinone oxidoreductase complex assembly factor 7)
- NGDN (neuroguidin)
- NOP14 (NOP14 nucleolar protein)
- NUDT16L1 (nudix hydrolase 16 like 1)
- PCK2 (phosphoenolpyruvate carboxykinase 2, mitochondrial)
- PDCD11 (programmed cell death 11)
- PEX16 (peroxisomal biogenesis factor 16)
- PGM2 (phosphoglucomutase 2)
- PITPNA (phosphatidylinositol transfer protein alpha)
- POLR1B (RNA polymerase I subunit B)
- PPAN (peter pan homolog)
- PPIF (peptidylprolyl isomerase F)
- PRCC (proline rich mitotic checkpoint control factor)
- PRPF18 (pre-mRNA processing factor 18)
- PRPF38B (pre-mRNA processing factor 38B)
- PTPRJ (protein tyrosine phosphatase receptor type J)
- RAB4B (RAB4B, member RAS oncogene family)
- RABIF (RAB interacting factor)
- RASAL2 (RAS protein activator like 2)
- SCEL (sciellin)
- SLX9 (SLX9 ribosome biogenesis factor)
- SMNDC1 (survival motor neuron domain containing 1)
- SPECC1 (sperm antigen with calponin homology and coiled-coil domains 1)
- SPG7 (SPG7 matrix AAA peptidase subunit, paraplegin)
- SRMS (src-related kinase lacking C-terminal regulatory tyrosine and N-terminal myristylation sites)
- SYF2 (SYF2 pre-mRNA splicing factor)
- TFIP11 (tuftelin interacting protein 11)
- TICRR (TOPBP1 interacting checkpoint and replication regulator)
- TMEM65 (transmembrane protein 65)
- TRIM65 (tripartite motif containing 65)
- TRUB1 (TruB pseudouridine synthase family member 1)
- TSC22D2 (TSC22 domain family member 2)
- ULBP2 (UL16 binding protein 2)
- UROS (uroporphyrinogen III synthase)
- VDAC2 (voltage dependent anion channel 2)
- VPS33B (VPS33B late endosome and lysosome associated)
- YEATS4 (YEATS domain containing 4)
- YME1L1 (YME1 like 1 ATPase)
- ZC3H11A (zinc finger CCCH-type containing 11A)
- ZNF106 (zinc finger protein 106)
- ZNF281 (zinc finger protein 281)

Gene set: YH-13
Link: https://cellmodelpassports.sanger.ac.uk/passports/SIDM00316
